Organism: Homo sapiens
Source: Gene Ontology annotations
Aspect: biological process
Evidence codes: IEA electronic annotation; ISS sequence or structural similarity

Genes annotated directly (1):
- ARL13B (ARF like GTPase 13B): involved in, ISS; IEA

Further genes annotated to more specific terms (3):
- LHX6 (LIM homeobox 6)
- DRD2 (dopamine receptor D2)
- DRD1 (dopamine receptor D1)

GO term: interneuron migration from the subpallium to the cortex
The directed movement of interneurons from the subpallium to the cortex during forebrain development.
Identifier: GO:0021830
Parent terms: is a substrate-independent telencephalic tangential interneuron migration
Child terms with annotated genes: cerebral cortex GABAergic interneuron migration (3)
